Set: PRIMARY IMMUNODEFICIENCY DISEASE
Species: Homo sapiens
Database: Enrichr library Jensen DISEASES Curated 2025
Set type: genes associated with a disease
Resource: http://diseases.jensenlab.org/

Genes (216):
ITPR3, CD81, IL13, CD3D, HNF1A, BCL11B, HLA-DQB1, ITGAM, MBP, IL1R1, C4A, NOTCH4, FCGR2A, RFXAP, CRP, PRDM1, PGM3, HLA-A, MAGT1, BANK1, PRDX5, CCR5, RCAN1, SCGB3A2, LRBA,
OAS1, TAP2, NCF4, IL1R2, IL6, FAS, GATA3, CD19, NFKBIA, TTR, CYBB, AK2, IL17A, PXK, IL1B, PTPN2, ULBP3, CCR6, STAT3, IL16, FOXP3, TLE3, IL7R, HLA-B, ICOS,
ZNF341, XRCC6, IL2RB, TLR1, TNFAIP3, IKZF3, IL4, CFI, C4B, SLC11A1, IKBKG, TAPBP, ZFP36L1, CFH, MTHFR, IL23R, HLA-DPB1, HLA-DRA, CYP27B1, PTGER4, PRKCD, NLRP3, PRKCQ, FCGR2B, ANKRD55,
TG, CYBA, REL, STX17, CYBC1, CIITA, KLRK1, IL6ST, CCL21, IL2, TLR5, IL1RN, TRAF3IP2, IL12B, IL2RA, PTPRC, SPRED2, CD58, CTLA4, RFXANK, TNFRSF14, IL1A, ZAP70, HLA-DMB, NOS3,
RFX5, IL10RB, PMS2, IL2RG, HLA-DQB2, IRF5, RAG2, IL6R, NLRP1, CARD9, TNFSF4, UBE2L3, TRAF1, NFKBIL1, ATP2C1, HLA-DQA2, SAA2, CARD14, CD28, PLCG2, HLA-DRB5, IKBKB, CD2, RUNX1, PIP4K2C,
PRKDC, HLA-G, PIK3R1, AFF3, SLC26A4, CR2, PDCD1, MS4A1, CLEC16A, C2, CCN6, TAGAP, IFNG, CD247, NFKB2, BTNL2, JAK3, POU3F1, HLA-DRB1, IL27, TNFRSF1A, FLG, TAP1, NCF1, CCL2,
PNP, FOXN1, MIF, PTPN22, NFKB1, IL21, RASGRP1, DNASE1L3, ARID5B, ERAP1, NCF2, CD5, TNFRSF13C, TSBP1, STING1, CD40LG, PIK3CD, CFHR5, ABCB1, MEFV, LTK, LTA, CD40, STAT4, HLA-C,
TNF, CD46, CARD11, DNASE1, TLR7, LACC1, RAET1L, IKZF1, SAA1, HSPA1B, LIG4, RBPJ, C3, ERAP2, MICA, TSHR, PADI4, THBD, TNFRSF13B, DCLRE1C, CFB, HLA-DQA1, ADA, ERBB3, C5,
IRF8, TRAF6, IKZF4, KIF5A, TYK2, RIPK1, BLK, RAG1, AIRE, SUMO4, IRAK1, TREX1, XRCC5, IL10RA, BTK, INS
